Organism: Mus musculus
Source: Gene Ontology annotations
Aspect: biological process
Evidence codes: IBA biological aspect of ancestor; IEA electronic annotation; ISO sequence orthology

Genes annotated directly (2):
- Dpyd (dihydropyrimidine dehydrogenase): involved in, IEA; ISO
- Uox (urate oxidase): involved in, IBA

Further genes annotated to more specific terms (4):
- Gda (guanine deaminase)
- Urad (ureidoimidazoline (2-oxo-4-hydroxy-4-carboxy-5) decarboxylase)
- Urah (urate (5-hydroxyiso-) hydrolase)
- Xdh (xanthine dehydrogenase)

GO term: purine nucleobase catabolic process
The chemical reactions and pathways resulting in the breakdown of purine nucleobases, one of the two classes of nitrogen-containing ring compounds found in DNA and RNA, which include adenine and guanine.
Identifier: GO:0006145
Synonyms: purine base breakdown; purine base catabolic process; purine base catabolism; purine base degradation
Parent terms: is a purine nucleobase metabolic process; is a nucleobase catabolic process; is a purine-containing compound catabolic process
Child terms with annotated genes: guanine catabolic process (5); hypoxanthine catabolic process (4); xanthine catabolic process (4)
